GO term: myristoyltransferase activity
Species: Arabidopsis thaliana
Database: Gene Ontology annotations
Description: Catalysis of the transfer of a myristoyl (CH3-[CH2]12-CO-) group to an acceptor molecule.
Identifier: GO:0019107
Parent terms: is a acyltransferase activity, transferring groups other than amino-acyl groups
Child terms with annotated genes: glycylpeptide N-tetradecanoyltransferase activity (3)
Aspect: molecular function
Evidence codes: IDA direct assay; ISS sequence or structural similarity

Genes annotated directly (1):
- NMT1 (myristoyl-CoA:protein N-myristoyltransferase): enables, IDA PMID:10734119; ISS PMID:10734119

Further genes annotated to more specific terms (2):
AT2G44175, NMT2
